Organism: Homo sapiens
Source: Rat Genome Database disease ontology annotations
Evidence codes: IAGP association of genotype and phenotype

Genes annotated directly (1):
- EBF3 (EBF transcription factor 3): IAGP from ClinVar; IAGP from OMIM; IAGP from ClinVar PMID:25741868; 4 more

Disease: hypotonia, ataxia, and delayed development syndrome
A syndrome that is characterized by congenital hypotonia, delayed psychomotor development, variable intellectual disability with speech delay, variable dysmorphic facial features, and ataxia, often associated with cerebellar hypoplasia and that has material basis in heterozygous mutation in the EBF3 gene on chromosome 10q26.
Identifier: DOID:0081176
Synonyms: EBF3-RELATED CONDITION; EBF3-RELATED DISORDER; HADDS
Parent terms: is a autosomal dominant disease; is a syndrome; is a Ataxia; is a Muscle Hypotonia; is a Developmental Disabilities
